# oxytocin receptor activity (GO:0004990)

Organism: Mus musculus
Source: miEAA, GO Annotations indirect mature

microRNAs (17):
mmu-miR-1187, mmu-miR-185-5p, mmu-miR-297a-5p, mmu-miR-3473a, mmu-miR-466a-5p, mmu-miR-466d-5p, mmu-miR-466e-5p, mmu-miR-466h-5p, mmu-miR-466i-5p, mmu-miR-466j, mmu-miR-466k, mmu-miR-466l-5p, mmu-miR-466m-5p, mmu-miR-466n-5p, mmu-miR-466p-5p, mmu-miR-669m-5p, mmu-miR-882
